Newcastle disease virus (strain Kansas): curated Gene Ontology annotations
Source: UniProt-GOA
Evidence codes: ISS sequence or structural similarity

exo-alpha-sialidase activity (molecular function, GO:0004308)
- HN (Hemagglutinin-neuraminidase): enables, ISS

host cell plasma membrane (cellular component, GO:0020002)
- HN: located in, ISS

virion membrane (cellular component, GO:0055036)
- HN: located in, ISS
